Tai Forest ebolavirus nucleoprotein (gene: NP)
Homo sapiens, Enrichr library Virus-Host PPI P-HIPSTer 2020

Set type: human proteins that interact, or are predicted to interact, with a virus or viral protein
Resource: http://phipster.org/

Genes (42):
ABL1 APP ARHGEF4 ATM BAG3 CDC23 CDK2 CHERP CLTC CSNK2A1 CTNNB1 DST EGFR EP300 ESR1 EZR GRB2 GRK2 GRK3 GSK3B HGS HSPA4 HSPA5 MACF1 MSN
NPM1 SDHB SFN SGTA SRC STAT1 STAT3 TRIB3 TUBA1A UBD VARS1 YWHAB YWHAE YWHAG YWHAH YWHAQ YWHAZ
